Organism: Homo sapiens
Source: Gene Ontology annotations
Aspect: biological process
Further genes annotated only to more specific terms: 1686
Evidence codes: IDA direct assay; IEA electronic annotation; ISS sequence or structural similarity; NAS non-traceable author statement; TAS traceable author statement

Genes annotated directly (6):
- ATXN2 (ataxin 2): involved in, NAS PMID:15663938
- DDX24 (DEAD-box helicase 24): involved in, NAS PMID:10936056
- DDX54 (DEAD-box helicase 54): involved in, IDA PMID:12466272
- RBFOX2 (RNA binding fox-1 homolog 2): involved in, TAS PMID:11875103
- WDR74 (WD repeat domain 74): involved in, ISS; IEA
- XRN2 (5'-3' exoribonuclease 2): involved in, ISS; IEA

Genes annotated directly: involved in, IEA (6):
NCBP1, REXO2, RNASEH2A, TOE1, TSN, XRN1

GO term: RNA metabolic process
The cellular chemical reactions and pathways involving RNA, ribonucleic acid, one of the two main type of nucleic acid, consisting of a long, unbranched macromolecule formed from ribonucleotides joined in 3',5'-phosphodiester linkage.
Identifier: GO:0016070
Synonyms: RNA metabolism
Parent terms: is a nucleic acid metabolic process
Child terms with annotated genes: RNA exon ligation (3); mitochondrial RNA metabolic process (57); tRNA metabolic process (203); RNA catabolic process (219); RNA modification (178); miRNA metabolic process (20); mRNA metabolic process (611); rRNA metabolic process (248); snRNA metabolic process (59); sno(s)RNA metabolic process (14); RNA biosynthetic process (1514); RNA repair (1); antisense RNA metabolic process (1); RNA decapping (25)
